neurotransmitter biosynthetic process (GO:0042136)
Caenorhabditis elegans, WormEnrichr library Coexpression Predicted GO Biological Process 2018

Set type: genes predicted for the term from their co-expression with genes already linked to it

Genes (200):
mod-1, nos-1, elli-1, ckr-2, tyra-3, gpcp-1, cwp-5, lgc-4, ser-7, daf-5, nhr-6, zyg-11, lin-41, gla-3, egl-4, ZC266.1, K04C1.5, odr-10, mgl-3, sulp-1, kvs-1, gpa-14, nmr-1, itsn-1, unc-77,
egl-47, mec-7, lgc-56, egl-3, flp-1, unc-16, kcnl-2, K11H12.9, lgc-46, lgc-10, C01F1.6, cle-1, rimb-1, egg-4, acr-12, egl-21, ser-1, unc-2, ser-3, qui-1, gnrr-4, unc-11, kca-1, rme-2, snt-4,
cgh-1, ida-1, cal-4, vha-7, lgc-30, snt-5, ncx-4, slo-2, ikke-1, ima-2, sel-5, cdc-48.1, scd-2, K12D12.5, unc-58, mgl-2, ctns-1, rab-3, F54C9.7, ceh-24, twk-29, snet-1, lst-4, npr-27, dop-2,
acr-18, pde-2, gbb-2, chc-1, dop-3, ser-2, lgc-57, rabx-5, cept-2, unc-79, tbc-8, glc-3, flp-9, cyld-1, snn-1, npr-3, gfat-1, daf-37, mtm-6, glr-5, dab-1, ced-3, trk-1, gar-1, npr-18,
cdka-1, F21D12.3, ubc-17, pygl-1, mrp-4, dop-1, lron-14, rml-1, puf-5, acy-2, snt-3, gcy-15, flp-12, npr-17, gar-2, glr-3, gfat-2, cpg-1, pkc-1, irk-3, gcy-18, acr-19, acly-2, dyn-1, puf-3,
pde-1, lgc-38, kin-4, acly-1, gcy-28, sqv-5, T05H10.1, lgc-58, dop-5, F10E7.9, octr-1, cab-1, hrde-1, lite-1, madd-4, abts-3, pup-2, sbt-1, trp-2, npr-4, ubc-21, gld-1, nca-2, F26F2.7, hxk-1,
mec-9, chhy-1, npr-16, nlp-14, nprt-1, inpp-5K, nsf-1, amt-3, npr-28, slfl-5, unc-18, pde-3, snt-7, ZK973.1, tag-180, cyp-31A2, npp-9, pdfr-1, unc-17, T09F3.2, oma-2, gpa-7, unc-25, egl-36, acr-2,
eat-4, irk-1, rga-6, mec-4, T04A8.7, jnk-1, acy-4, vps-35, rbf-1, grk-2, cpg-2, lip-1, uba-1, eat-6, dkf-2, mrp-7, marc-5, mec-18, clk-2, cpna-4, lgc-41, twk-17, skpo-1, sqv-1, tbcd-1
